HIF1ALPHA 1 5X UP
Homo sapiens, SignatureDB (Staudt laboratory)

Genes (164):
- ABCA1
- ACVR1B
- ADM
- ADORA2A
- AFAP1
- AK4
- ANGPTL4
- APOD
- ARL4C
- ATP2C1
- ATXN1
- B3GALT4
- BACE2
- BCL6
- BGN
- BHLHE40
- BNIP3
- BNIP3L
- TCIM
- CD200
- CDH2
- CDKN1C
- CHST1
- CHST15
- CHSY1
- CLIP2
- COL18A1
- COL1A2
- COL4A1
- COL4A2
- COL5A1
- COL9A1
- CUBN
- CX3CL1
- CXCR4
- ACKR3
- CYP4F11
- DCHS1
- DDIT4
- DKK3
- DUSP6
- EDN1
- EGLN1
- EGLN3
- ENO2
- ENPP1
- EPOR
- ERO1A
- F8
- TENT5A
- FILIP1L
- FNDC3B
- GABRP
- GADD45B
- GBE1
- GJA5
- GLCE
- GLS
- GPC1
- GRAMD1C
- GYPC
- HDLBP
- HES1
- HIF3A
- HIVEP2
- HTRA1
- IDH2
- IER3
- IGFBP3
- INHBA
- INHBE
- INSR
- ITM2A
- KANK3
- KDM3A
- KLF11
- LEPR
- LIMCH1
- LIMS1
- LOX
- LOXL2
- LRRC32
- MAFF
- MEF2A
- MGC13053
- MN1
- MTHFD2L
- MTSS1
- MXI1
- MZT2B
- N4BP3
- NARF
- NDRG1
- NEDD9
- NENF
- NFASC
- NINJ2
- NOTCH4
- NPAS2
- NPR1
- NYNRIN
- P4HA1
- P4HA2
- PAM
- PDGFB
- PDZD2
- PELI2
- PGF
- PGM1
- PLCG2
- PLOD2
- PPARG
- PPP1R13L
- PTGIS
- PTGS1
- PTPRB
- PTPRR
- PXN
- RBKS
- RGS3
- RHOBTB1
- RNASE4
- RPS6KA2
- RRAS
- SEPTIN4
- SERPINE1
- SHOX2
- SIK1
- SIRT3
- SLC2A14
- SLC2A3
- SLC6A8
- SMAD6
- SORBS2
- SOX4
- SPAG4
- SPOCK1
- SPSB1
- STC1
- STC2
- SYNPO
- TAPBPL
- TCF7L1
- TGFBI
- TMCC1
- TMEM45A
- TNFAIP3
- TNFRSF10B
- TNS1
- TPM1
- TRIB2
- TSGA10
- TSKU
- TXNIP
- VEGFA
- VEGFC
- VLDLR
- VWF
- WASF2
- ZBTB1
- ZHX2
- ZNF292
- ZNF395
- ZNF710
